Organism: Mus musculus
Source: miEAA, miRTarBase mature

microRNAs (1):
mmu-miR-758-3p

microRNA set: Meig1
